# UGUACAA

Organism: Rattus norvegicus
Source: miEAA, miRBase Seed family mature

microRNAs (1):
- rno-let-7c-1-3p
